microRNA set: Entpd4
Species: Mus musculus
Database: miEAA, miRTarBase mature

microRNAs (1):
- mmu-miR-125b-5p
